Compounds and their targets, Probes & Drugs
Organism: Homo sapiens
Each line gives the genes, then the name.

MAOB (cellular pActivity 5.7); MAOA (cellular pActivity 4.62) -> PD179736
MAOB (cellular pActivity 5.71) -> N-Benzyl-3-cumarincarboxamide
MAOB (cellular pActivity 5.79) -> PD183114
MAOB (cellular pActivity 5.87) -> PD183112
MAOB (cellular pActivity 6.04) -> PD218676
MAOB (cellular pActivity 6.09) -> Coumarin-3-carboxylic acid anisidide
MAOB (cellular pActivity 6.1) -> PD231536
MAOB (cellular pActivity 6.1); MAOA (cellular pActivity 6.54) -> PD216945
MAOB (cellular pActivity 6.17) -> PD177711
MAOB (cellular pActivity 6.19) -> (R)(+)-7-fluoro-2-phenylchroman-4-one
MAOB (cellular pActivity 6.21) -> (S)(+)-7-fluoro-2-phenylchroman-4-one
MAOB (cellular pActivity 6.23) -> (S)(+)-7-methyl-2-p-tolylchroman-4-one
MAOB (cellular pActivity 6.26) -> (+/-)-7-methoxy-2-p-tolylchroman-4-one
MAOB (cellular pActivity 6.28) -> (R)(+)-7-methyl-2-p-tolylchroman-4-one
MAOB (cellular pActivity 6.3) -> CL-426250
MAOB (cellular pActivity 6.3) -> (+/-)-7-methyl-2-p-tolylchroman-4-one
MAOB (cellular pActivity 6.32) -> PD179960
MAOB (cellular pActivity 6.6) -> PD217933
MAOB (cellular pActivity 6.61) -> WAY-614750
MAOB (cellular pActivity 6.66); MAOA (cellular pActivity 6.19) -> remodelin
MAOB (cellular pActivity 6.7) -> PD178223
MAOB (cellular pActivity 6.77) -> PD177776
MAOB (cellular pActivity 6.77) -> PD177795
MAOB (cellular pActivity 6.77) -> PD178338
MAOB (cellular pActivity 6.8) -> (+/-)-7-fluoro-2-p-tolylchroman-4-one
MAOB (cellular pActivity 6.8) -> PD178337
MAOB (cellular pActivity 6.81) -> PD180921
MAOB (cellular pActivity 6.82) -> PD178224
MAOB (cellular pActivity 6.82) -> (R)(+)-7-fluoro-2-p-tolylchroman-4-one
MAOB (cellular pActivity 6.82) -> (S)(+)-7-fluoro-2-p-tolylchroman-4-one
MAOB (cellular pActivity 6.85) -> (R)(+)-7-methyl-2-phenylchroman-4-one
MAOB (cellular pActivity 6.89) -> PD177777
MAOB (cellular pActivity 6.91) -> PMID25399762-Compound-Table1-C5
MAOB (cellular pActivity 6.96) -> (S)(+)-7-methyl-2-phenylchroman-4-one
MAOB (cellular pActivity 7.88) -> PD180934
MAOB (cellular pActivity 8.44) -> PMID25399762-Compound-Table1-C2
MAOB (cellular pActivity 8.56) -> PMID25399762-Compound-Table1-C8
MAOB (cellular pActivity 8.65) -> PMID25399762-Compound-Table1-C15
MAOB (cellular pActivity 9.1) -> PD180878
MAOB (covalent) -> PD135912
